BROMOXYNIL
Homo sapiens, DGIdb

Targets (4):
- NFE2L2 (NFE2 like bZIP transcription factor 2): DTC
- PPARA (peroxisome proliferator activated receptor alpha): DTC
- AR (androgen receptor): DTC
- RXRA (retinoid X receptor alpha): DTC
